GO term: regulation of non-canonical Wnt signaling pathway
Species: Mus musculus
Database: Gene Ontology annotations
Description: Any process that modulates the frequency, rate or extent of non-canonical Wnt signaling pathway.
Identifier: GO:2000050
Synonyms: regulation of beta-catenin-independent Wnt receptor signaling pathway; regulation of non-canonical Wnt receptor signaling pathway; regulation of non-canonical Wnt receptor signalling pathway; regulation of non-canonical Wnt-activated signaling pathway
Parent terms: is a regulation of Wnt signaling pathway
Regulates: regulates non-canonical Wnt signaling pathway
Child terms with annotated genes: negative regulation of non-canonical Wnt signaling pathway (9); positive regulation of non-canonical Wnt signaling pathway (16); regulation of Wnt signaling pathway, planar cell polarity pathway (17)
Aspect: biological process
Evidence codes: IBA biological aspect of ancestor; IDA direct assay; IEA electronic annotation; ISO sequence orthology; ISS sequence or structural similarity

Genes annotated directly (3):
- Daam2 (dishevelled associated activator of morphogenesis 2): involved in, IDA PMID:24091014; IBA
- Gpc3 (glypican 3): involved in, ISS; IEA; ISO
- Znrf3 (zinc and ring finger 3): involved in, IEA

Further genes annotated to more specific terms (26):
Nphp3, Csnk1d, Wnt5b, Mllt3, Mir154, Nkd1, Rnf213, Ankrd6, Rspo3, Spef1, Csnk1e, Wnt5a, Sfrp4, Lbx2, Abl1, Dab2, Dact1, Sfrp2, Plekha4, Sfrp5, Ift80, Rspo1, Lrp6, Sfrp1, Abl2,
Mks1
